# SB-250715

Organism: Homo sapiens
Source: Probes & Drugs

Targets (21):
- ACAD8 (acyl-CoA dehydrogenase family member 8): inhibitor; biochemical pActivity 5.81
- ADCK1 (aarF domain containing kinase 1): inhibitor; biochemical pActivity 5.73
- AKT1 (AKT serine/threonine kinase 1): inhibitor; biochemical pActivity 5.63
- AKT2 (AKT serine/threonine kinase 2): inhibitor; biochemical pActivity 5.87
- AKT3 (AKT serine/threonine kinase 3): inhibitor; biochemical pActivity 5.64
- CDK16 (cyclin dependent kinase 16): inhibitor; biochemical pActivity 5.63
- CSNK1A1 (casein kinase 1 alpha 1): inhibitor; biochemical pActivity 5.89
- CSNK1D (casein kinase 1 delta): inhibitor; biochemical pActivity 6.57
- CSNK1E (casein kinase 1 epsilon): inhibitor; biochemical pActivity 6.09
- GRK2 (G protein-coupled receptor kinase 2): inhibitor; biochemical pActivity 5.67
- MAP2K1 (mitogen-activated protein kinase kinase 1): inhibitor; biochemical pActivity 5.98
- MAP2K2 (mitogen-activated protein kinase kinase 2): inhibitor; biochemical pActivity 5.81
- MAPK11 (mitogen-activated protein kinase 11): inhibitor; biochemical pActivity 7.39
- MAPK14 (mitogen-activated protein kinase 14): inhibitor; biochemical pActivity 7.97
- MAPK9 (mitogen-activated protein kinase 9): inhibitor; biochemical pActivity 5.9
- MAPKAPK2 (MAPK activated protein kinase 2): inhibitor; biochemical pActivity 8.37
- NQO1 (NAD(P)H quinone dehydrogenase 1): inhibitor; biochemical pActivity 5.77
- PRKAG1 (protein kinase AMP-activated non-catalytic subunit gamma 1): inhibitor; biochemical pActivity 5.76
- PYGL (glycogen phosphorylase L): inhibitor; biochemical pActivity 5.7
- RIOK2 (RIO kinase 2): inhibitor; biochemical pActivity 5.72
- VDAC3 (voltage dependent anion channel 3): inhibitor; biochemical pActivity 6.08
